regulation of catalytic activity (GO:0050790)
Mus musculus, miEAA, GO Annotations indirect mature

microRNAs (68):
mmu-miR-101a-3p, mmu-miR-101b-3p, mmu-miR-106a-5p, mmu-miR-107-3p, mmu-miR-1187, mmu-miR-1192, mmu-miR-1195, mmu-miR-129-5p, mmu-miR-136-5p, mmu-miR-142a-5p, mmu-miR-144-3p, mmu-miR-15a-5p, mmu-miR-16-5p, mmu-miR-17-3p, mmu-miR-181a-5p, mmu-miR-181b-5p, mmu-miR-181c-5p, mmu-miR-181d-5p, mmu-miR-1902, mmu-miR-1904, mmu-miR-195a-5p, mmu-miR-199a-5p, mmu-miR-204-5p, mmu-miR-20b-5p, mmu-miR-210-3p,
mmu-miR-21a-5p, mmu-miR-297a-5p, mmu-miR-297b-5p, mmu-miR-297c-5p, mmu-miR-3065-5p, mmu-miR-3082-5p, mmu-miR-3089-5p, mmu-miR-3098-3p, mmu-miR-30e-5p, mmu-miR-31-5p, mmu-miR-3105-3p, mmu-miR-329-3p, mmu-miR-340-5p, mmu-miR-342-3p, mmu-miR-34a-5p, mmu-miR-34b-5p, mmu-miR-362-3p, mmu-miR-362-5p, mmu-miR-363-5p, mmu-miR-377-3p, mmu-miR-429-3p, mmu-miR-449a-5p, mmu-miR-466a-5p, mmu-miR-466d-5p, mmu-miR-466e-5p,
mmu-miR-466i-5p, mmu-miR-466k, mmu-miR-466l-5p, mmu-miR-466p-5p, mmu-miR-495-3p, mmu-miR-497a-5p, mmu-miR-501-5p, mmu-miR-503-5p, mmu-miR-5101, mmu-miR-5107-5p, mmu-miR-590-3p, mmu-miR-668-3p, mmu-miR-669h-3p, mmu-miR-669k-3p, mmu-miR-675-3p, mmu-miR-713, mmu-miR-759, mmu-miR-7a-5p
